# Spinocerebellar ataxia type 34

Organism: Homo sapiens
Source: Orphanet rare diseases and associated genes

An autosomal dominant cerebellar ataxia type I that is characterized by papulosquamous, ichthyosiform plaques on the limbs appearing shortly after birth and later manifestations including progressive ataxia, dysarthria, nystagmus and decreased reflexes.

Associated genes (1):
- ELOVL4 (ELOVL fatty acid elongase 4): disease-causing germline mutation(s), PMID:24566826

Identifier: ORPHA:1955
Parent terms: is a Genetic erythrokeratoderma; is a Autosomal dominant cerebellar ataxia type I; is a Erythrokeratoderma
